GO term: coronary vasculature development
Species: Canis lupus familiaris
Database: Gene Ontology annotations
Description: The process whose specific outcome is the progression of the blood vessels of the heart over time, from its formation to the mature structure.
Identifier: GO:0060976
Synonyms: cardiac blood vessel development; cardiac vasculature development; coronary blood vessel development; heart blood vessel development; heart vasculature development
Parent terms: is a blood vessel development; part of heart development
Child terms with annotated genes: cardiac vascular smooth muscle cell differentiation (3); coronary vasculature morphogenesis (3)
Aspect: biological process
Evidence codes: IBA biological aspect of ancestor; IEA electronic annotation

Genes annotated directly (4):
- BMP4 (bone morphogenetic protein 4): involved in, IEA
- CRIPTO (cripto, EGF-CFC family member): involved in, IBA
- LOC111092907 (teratocarcinoma-derived growth factor 1-like): involved in, IBA
- LOC609557: involved in, IBA

Further genes annotated to more specific terms (5):
- GATA6 (GATA binding protein 6)
- SPRED1 (sprouty related EVH1 domain containing 1)
- PDGFRB (platelet derived growth factor receptor beta)
- NOTCH1 (notch receptor 1)
- MESP1 (mesoderm posterior bHLH transcription factor 1)
